Organism: Bos taurus
Source: Gene Ontology annotations
Aspect: biological process
Evidence codes: IBA biological aspect of ancestor; IEA electronic annotation

Genes annotated directly (6):
- ABCA12 (ATP binding cassette subfamily A member 12): involved in, IEA
- ABCA13 (ATP binding cassette subfamily A member 13): involved in, IEA
- CPTP (ceramide-1-phosphate transfer protein): involved in, IBA
- GLTP (glycolipid transfer protein): involved in, IBA
- GLTPD2 (glycolipid transfer protein domain containing 2): involved in, IBA
- OSBP (oxysterol binding protein): involved in, IEA

Further genes annotated to more specific terms (6):
ABCA2, ABCB1, CERT1, MTTP, PLEKHA8, PSAP

GO term: ceramide transport
The directed movement of ceramides into, out of or within a cell, or between cells, by means of some agent such as a transporter or pore. Ceramides are a class of lipid composed of sphingosine linked to a fatty acid.
Identifier: GO:0035627
Parent terms: is a lipid transport; is a nitrogen compound transport
Child terms with annotated genes: ER to Golgi ceramide transport (2); ceramide translocation (2); ceramide 1-phosphate transport (6); ganglioside GM1 transport to membrane (1)
